Therapeutic Target Database, successful target

Drugs by highest clinical status
Approved: Oprelvekin (binder)
Phase 3: UNI-rhIL-11 (modulator)
Phase 1: BMTP-11 (modulator)

Function: The receptor systems for IL6, LIF, OSM, CNTF, IL11 and CT1 can utilize IL6ST for initiating signal transmission. The IL11/IL11RA/IL6ST complex may be involved in the control of proliferation and/or differentiation of skeletogenic progenitor or other mesenchymal cells. Essential for the normal development of craniofacial bones and teeth. Restricts suture fusion and tooth number. Receptor for interleukin-11.
Class: Cytokine receptor
Synonyms: Interleukin-11 receptor subunit alpha; IL-11RA; IL-11R-alpha; IL-11R subunit alpha; IL-11 receptor subunit alpha
Gene: IL11RA
Target: Interleukin 11 receptor alpha (IL11RA)
